Organism: Homo sapiens
Source: miEAA, GO Annotations indirect mature

microRNAs (7):
- hsa-miR-421
- hsa-miR-26a-5p
- hsa-miR-34a-5p
- hsa-miR-324-5p
- hsa-miR-144-3p
- hsa-miR-1303
- hsa-miR-335-5p

microRNA set: structural molecule activity conferring elasticity (GO:0097493)
